Organism: Homo sapiens
Source: miEAA, miRTarBase mature

microRNAs (4):
hsa-miR-193b-3p, hsa-miR-26b-5p, hsa-miR-125a-5p, hsa-miR-744-5p

microRNA set: TRMT2A
